Increased Marginal Zone B Cell Number MP:0008181
Mus musculus, Enrichr library MGI Mammalian Phenotype Level 4 2024

Set type: genes associated with a phenotype
Resource: http://www.informatics.jax.org/

Genes (30):
- Aire (autoimmune regulator)
- Apoe (apolipoprotein E)
- Bcl2l11 (BCL2 like 11)
- Bcl3 (B cell leukemia/lymphoma 3)
- Birc3 (baculoviral IAP repeat-containing 3)
- Cd72 (CD72 antigen)
- Cd79b (CD79B antigen)
- Cyld (CYLD lysine 63 deubiquitinase)
- Cr2 (complement receptor 2)
- Dlk1 (delta like non-canonical Notch ligand 1)
- Eps15 (EGFR pathway substrate 15)
- Fas (Fas cell surface death receptor)
- Fli1 (Fli1 proto-oncogene, ETS transcription factor)
- Ighm (immunoglobulin heavy constant mu)
- Irf8 (interferon regulatory factor 8)
- Kdelr1 (KDEL (Lys-Asp-Glu-Leu) endoplasmic reticulum protein retention receptor 1)
- Myoz1 (myozenin 1)
- Nfkbib (nuclear factor of kappa light polypeptide gene enhancer in B cells inhibitor, beta)
- Pdia6 (protein disulfide isomerase associated 6)
- Pld4 (phospholipase D family member 4)
- Prkcd (protein kinase C, delta)
- Ptprj (protein tyrosine phosphatase receptor type J)
- Sh3bp2 (SH3-domain binding protein 2)
- Siglec1 (sialic acid binding Ig-like lectin 1, sialoadhesin)
- Son (Son DNA binding protein)
- Tbrg1 (transforming growth factor beta regulated gene 1)
- Tlr7 (toll-like receptor 7)
- Tlr8 (toll-like receptor 8)
- Tnfrsf13b (tumor necrosis factor receptor superfamily, member 13b)
- Wbp1l (WW domain binding protein 1 like)
